Organism: Homo sapiens
Source: Harmonizome dataset ClinVar Gene-Phenotype Associations 2025
Set type: phenotype
Association: gene-phenotype associations by crowd-sourced curation
Measurement: genetic association by literature curation

Genes (1):
- CTRC (chymotrypsin C)

Set: Pancreatitis
Inflammation of the pancreas.. INFLAMMATION of the PANCREAS. Pancreatitis is classified as acute unless there are computed tomographic or endoscopic retrograde cholangiopancreatographic findings of CHRONIC PANCREATITIS (International Symposium on Acute Pancreatitis, Atlanta, 1992). The two most common forms of acute pancreatitis are ALCOHOLIC PANCREATITIS and gallstone pancreatitis. (Experimental Factor Ontology, EFO_0000278)
